# ZNF84 (zinc finger protein 84)

Organism: Homo sapiens
Source: ChEA3 tissue library, adipose
Content: genes co-expressed with the factor in samples of this tissue

Co-expressed genes (300):
ZNF224, ZNF24, CEP57, SENP6, CCDC14, CCNT2, THUMPD1, PCMTD1, DCUN1D4, NR2C1, ZDHHC17, PPWD1, TTC14, TIA1, MFSD8, ZDHHC21, ATG14, POLI, ZMAT1, CCDC39, TRMT13, ZNF33A, CEP120, METTL14, ZNF449,
ZBTB1, PPP4R1L, DMTF1, ZC3H11A, ZNF441, BNIP2, DDX17, ZNF615, ZRANB2, USPL1, MBTD1, THOC1, RBM26, ZMYM6, KRR1, ANAPC4, PAXBP1, RNF146, UFL1, SF3B1, PCMTD2, ANGEL2, ZNF736, SNRNP48, PRP4K,
FBXO3, CEP162, ZNF680, PNISR, ZBTB44, MYSM1, FHIP2A, SENP7, SEPSECS, TUBE1, KRIT1, SRSF11, ZNF25, RP11-488L18.4, DNAJB14, ATF2, ZNF354C, OGT, ERCC5, RCOR3, CGGBP1, TARBP1, ZNF514, ZNF655, N4BP2L2,
CCDC186, CEP44, RNPC3, MASP2, BTAF1, RASA2, CD46, CPSF6, SLC25A36, ZNF326, TMEM168, CREBZF, CASD1, ABCA5, PHF10, GABPA, WSB1, REV1, GATAD1, LRRCC1, GOLGA8N, TENT2, SLC25A27, ZNF10, HP1BP3,
FAR1, BCLAF1, LUC7L2, FBXL3, OGA, STX7, ZKSCAN8, OXR1, NPHP3, DPP8, PKN2, ODR4, CRBN, PJA2, ZNF577, ALG10B, U2SURP, SLU7, TBC1D15, FCHO2, TASOR, SLC35A3, PEX1, NR2C2, ZNF662,
ZNF83, MAP3K2, GPBP1, ARGLU1, YTHDC2, ZNF540, YTHDC1, PPM1A, CEP126, SLK, AGTPBP1, SH3YL1, KMT5B, RNF170, NR1D2, SERINC1, FOXN2, OFD1, CYBRD1, PPP4R3B, PDE6C, ZNF700, DPY19L2P1, CEP290, ZMYND11,
SREK1IP1, FRA10AC1, KTN1, RELCH, UACA, DYNC1LI2, LUC7L3, APPL1, CCDC191, ZBTB33, ZNF181, PRKAR1A, ANKRD10, ETNK1, LIG4, IKZF5, SMC5, CBR4, TTC17, CCDC50, MIS18BP1, DDX59, PTGR3, RNF19A, RIMKLB,
USP12, DENND11, MYNN, CSDE1, NKTR, RRN3P1, FYRD1, PLSCR4, SKAP2, TENM1, UBXN4, SGK3, GPBP1L1, PLEKHH2, G2E3, ARL5A, NAA16, PIKFYVE, RYK, CD2AP, ZNF75D, EPM2AIP1, NAPEPLD, ARHGAP29, FOXJ3,
PRKAA1, TMEM106B, CLK1, SCAF11, HCFC2, AFTPH, IQCB1, SETD7, RMND5A, KLHDC1, HBP1, DDX42, CPNE3, TBL1XR1, BTBD8, RAB33B, MTF2, TRIM33, SMAD4, IMPG1, ZNF182, ABCA11P, TTC33, AGO4, RNASEL,
SESTD1, CCDC82, RBM39, THAP12, RGPD6, LIMA1, SPIN3, PUS10, ZNF350, SAP30L, SACM1L, SELENOP, C2CD5, DGKE, ZNF107, NHLRC3, KLHL24, RSRC2, CFAP44, ZBTB14, ARHGAP19, ZNF12, KATNBL1, EXOC1, ADAT2,
ZNF841, PELI2, NEK3, MARCHF7, ZNF160, GPRASP1, PTBP2, MAGOH2P, SFPQ, PGGT1B, RAB30, AC069282.6, ALG13, MAPK8, AGBL3, CARF, FNBP4, RNF180, C11orf58, ATG2B, RABL3, KLF3, KLHL3, DPY19L2, SMAD5,
KANSL1L, DSC2, NSD3, TAF9B, COL25A1, MSS51, MON2, TBC1D12, ARPP19, GALC, PDCD6IP, RBL2, AKAP11, STAM2, FANCL, ATP6V1C1, FGFR1OP2, N4BP2L1, HECA, FPGT, GPCPD1, DZIP3, CTSO, GXYLT1, FIGN
